ZKSCAN2-DT
Homo sapiens, Enrichr library lncHUB lncRNA Co-Expression

Set type: genes whose expression correlates most with the named gene across public RNA-seq samples
Resource: https://amp.pharm.mssm.edu/lnchub/

Genes (100):
- AGAP4 (ArfGAP with GTPase domain, ankyrin repeat and PH domain 4)
- AGAP5 (ArfGAP with GTPase domain, ankyrin repeat and PH domain 5)
- AGAP6 (ArfGAP with GTPase domain, ankyrin repeat and PH domain 6)
- ANKRD10 (ankyrin repeat domain 10)
- ANKRD36B (ankyrin repeat domain 36B)
- ANKS3 (ankyrin repeat and sterile alpha motif domain containing 3)
- ANKZF1 (ankyrin repeat and zinc finger peptidyl tRNA hydrolase 1)
- ARGLU1 (arginine and glutamate rich 1)
- C2orf92 (chromosome 2 open reading frame 92)
- C5orf63 (chromosome 5 open reading frame 63)
- CATSPER2 (cation channel sperm associated 2)
- CCDC14 (coiled-coil domain containing 14)
- CCDC66 (coiled-coil domain containing 66)
- CCNL2 (cyclin L2)
- CDK5RAP3 (CDK5 regulatory subunit associated protein 3)
- CENATAC (centrosomal AT-AC splicing factor)
- CEP95 (centrosomal protein 95)
- CHKB-CPT1B (CHKB-CPT1B readthrough (NMD candidate))
- CLHC1 (clathrin heavy chain linker domain containing 1)
- CLK1 (CDC like kinase 1)
- CLK4 (CDC like kinase 4)
- D2HGDH (D-2-hydroxyglutarate dehydrogenase)
- DMTF1 (cyclin D binding myb like transcription factor 1)
- DYNLT2 (dynein light chain Tctex-type 2)
- EME2 (essential meiotic structure-specific endonuclease subunit 2)
- ERMARD (ER membrane associated RNA degradation)
- FAM156A (family with sequence similarity 156 member A)
- FAM156B (family with sequence similarity 156 member B)
- FAM193B (family with sequence similarity 193 member B)
- FNBP4 (formin binding protein 4)
- GNRH1 (gonadotropin releasing hormone 1)
- HEMK1 (HemK methyltransferase 1, mitochondrial release factors N(5)-glutamine)
- ING5 (inhibitor of growth family member 5)
- INO80E (INO80 complex subunit E)
- KHDC4 (KH domain containing 4, pre-mRNA splicing factor)
- L3MBTL1 (L3MBTL histone methyl-lysine binding protein 1)
- LENG8 (leukocyte receptor cluster member 8)
- LUC7L (LUC7 like)
- LUC7L3 (LUC7 like 3 pre-mRNA splicing factor)
- MSANTD2 (Myb/SANT DNA binding domain containing 2)
- MSH5-SAPCD1 (MSH5-SAPCD1 readthrough (NMD candidate))
- MZF1 (myeloid zinc finger 1)
- N4BP2L2 (NEDD4 binding protein 2 like 2)
- NEIL1 (nei like DNA glycosylase 1)
- NKTR (natural killer cell triggering receptor)
- NPIPA2 (nuclear pore complex interacting protein family member A2)
- NPIPA3 (nuclear pore complex interacting protein family member A3)
- NPIPA5 (nuclear pore complex interacting protein family member A5)
- NPIPA7 (nuclear pore complex interacting protein family member A7)
- NPIPA8 (nuclear pore complex interacting protein family member A8)
- NPIPA9 (nuclear pore complex interacting protein family member A9)
- NPIPB11 (nuclear pore complex interacting protein family member B11)
- NPIPB12 (nuclear pore complex interacting protein family member B12)
- NPIPB13 (nuclear pore complex interacting protein family, member B13)
- NPIPB2 (nuclear pore complex interacting protein family member B2)
- NPIPB3 (nuclear pore complex interacting protein family member B3)
- NPIPB4 (nuclear pore complex interacting protein family member B4)
- NPIPB6 (nuclear pore complex interacting protein family member B6)
- NPIPB7 (nuclear pore complex interacting protein family member B7)
- NPIPB8 (nuclear pore complex interacting protein family member B8)
- NPIPB9 (nuclear pore complex interacting protein family member B9)
- PCF11 (PCF11 cleavage and polyadenylation factor subunit)
- PILRB (paired immunoglobin like type 2 receptor beta)
- PNISR (PNN interacting serine and arginine rich protein)
- PPP1R3E (protein phosphatase 1 regulatory subunit 3E)
- RBM33 (RNA binding motif protein 33)
- RBM39 (RNA binding motif protein 39)
- RBM5 (RNA binding motif protein 5)
- RBM6 (RNA binding motif protein 6)
- RGL4 (ral guanine nucleotide dissociation stimulator like 4)
- RNPC3 (RNA binding region (RNP1, RRM) containing 3)
- RSRP1 (arginine and serine rich protein 1)
- SFI1 (SFI1 centrin binding protein)
- SH2B1 (SH2B adaptor protein 1)
- SNRNP70 (small nuclear ribonucleoprotein U1 subunit 70)
- SREK1 (splicing regulatory glutamic acid and lysine rich protein 1)
- TAS2R4 (taste 2 receptor member 4)
- TIA1 (TIA1 cytotoxic granule associated RNA binding protein)
- TNRC6A (trinucleotide repeat containing adaptor 6A)
- TRIM52 (tripartite motif containing 52)
- TRMT10B (tRNA methyltransferase 10B)
- TTC14 (tetratricopeptide repeat domain 14)
- TTLL3 (tubulin tyrosine ligase like 3)
- UBN2 (ubinuclein 2)
- WDR27 (WD repeat domain 27)
- WDR73 (WD repeat domain 73)
- ZNF182 (zinc finger protein 182)
- ZNF224 (zinc finger protein 224)
- ZNF26 (zinc finger protein 26)
- ZNF337 (zinc finger protein 337)
- ZNF354B (zinc finger protein 354B)
- ZNF514 (zinc finger protein 514)
- ZNF692 (zinc finger protein 692)
- ZNF717 (zinc finger protein 717)
- ZNF782 (zinc finger protein 782)
- ZNF783 (zinc finger protein 783)
- ZNF785 (zinc finger protein 785)
- ZNF789 (zinc finger protein 789)
- ZNF83 (zinc finger protein 83)
- ZNF891 (zinc finger protein 891)
